Organism: Homo sapiens
Source: miEAA, miRPathDB Reactome mature

microRNAs (31):
hsa-miR-6828-3p, hsa-miR-766-3p, hsa-miR-4464, hsa-miR-1180-3p, hsa-miR-193a-5p, hsa-miR-100-5p, hsa-let-7a-5p, hsa-miR-652-3p, hsa-miR-92a-3p, hsa-miR-31-5p, hsa-miR-324-5p, hsa-miR-324-3p, hsa-miR-4748, hsa-miR-323b-5p, hsa-miR-6717-5p, hsa-miR-193b-3p, hsa-miR-410-5p, hsa-miR-744-5p, hsa-miR-4477a, hsa-miR-484, hsa-miR-186-5p, hsa-miR-494-5p, hsa-miR-1260b, hsa-miR-505-5p, hsa-miR-4433a-5p,
hsa-miR-16-5p, hsa-miR-1250-5p, hsa-miR-22-3p, hsa-miR-615-3p, hsa-miR-99a-5p, hsa-miR-331-3p

microRNA set: Selenoamino acid metabolism
